# Macula Densa Cell (id:390)

Organism: Homo sapiens
Source: Enrichr library HuBMAP ASCT plus B augmented w RNAseq Coexpression
Set type: marker genes of a cell type
Resource: https://hubmapconsortium.github.io/ccf-asct-reporter/

Genes (98):
MCF2L2, XKR4, LRRTM2, SLC7A14, CCDC30, ZNF793, ADAM32, RYR3, SYN3, CACNB4, AMER2, SSTR2, GRIA4, ZSCAN30, FGF13, LSAMP, ADCY2, PPP2R2B, CNTNAP5, MGAT4C, ATXN3, DDX25, DCHS2, ZNF382, CDKL5,
RPAP2, ASB3, MIPOL1, ST8SIA1, ANKS1B, PCSK2, CSMD3, SLC12A1, PCDHA4, SLC24A2, GALR1, KCNV1, ZNF471, MAGI2, ZDHHC15, FAM135B, SLC1A6, SRRM4, ZNF519, SCN1A, SHISA9, TIGD1, CACNA1A, ASTN2, UNC13C,
WDPCP, PTCHD1, FAM228B, AP3B2, HCN1, LRRC55, ST8SIA5, RFTN2, SCG3, KCNJ6, CYP46A1, UNC80, GRIA1, TTC7B, NRXN1, ZNF445, DPP6, ZBTB8B, NTRK3, PCDH15, ROBO2, ASPA, RGMA, B3GAT1, LRRTM4,
KPNA5, FRRS1L, CTNNA2, GPR137C, ZNF493, C8orf34, INTU, NEGR1, FAT3, ZNF483, NOS1, KCNB1, MBD5, BAZ2B, KIAA1328, TRPM3, TNR, SCN3B, PTPN5, ZNF667, TMEM130, CCDC144A, ATCAY
